Organism: Homo sapiens
Source: ChEA3 tissue library, circulatory
Content: genes co-expressed with the factor in samples of this tissue

Co-expressed genes (300):
FLI1, SELENON, SOX13, MEX3A, TSPAN18, MARCKSL1, UBE2R2, DMTN, TRAF7, FAM78A, ARAP3, ELK3, EFCC1, REC8, MYRIP, ADCY4, ZBED3, CMIP, RHOJ, WWTR1, MAP3K11, FBXL7, LDB2, EPAS1, AIF1L,
HIP1, MAML3, CCM2L, HOMER3, NYNRIN, NR2F2, HOXD4, DAB2IP, JAG2, MANSC1, BCAM, BMF, CPNE5, ALDH1A2, MATCAP1, INKA1, TLE3, MDK, GATA3, MTMR9LP, PRICKLE1, CDH24, RNF44, BRD3, WASF2,
DYRK1B, FIGNL2, RFK, NRROS, ITGA10, PIK3C2B, PLCG1, CIC, OSBP2, PDLIM1, HOXA11, HOXA9, EMCN, EIF4BP7, TIE1, MTMR10, PRCP, ADAMTS7P1, ARHGAP17, SOX18, CYYR1, HDAC7, SOX4, MAPRE2, ERG,
BFSP1, SEMA6C, TAMALIN, C1QTNF5, ANP32A, RPS6KA2, RPL3, NINL, CRACDL, DOCK6, MTA1, GPR146, RGS12, CPLX1, ARHGEF15, TAOK2, ZMYM3, FCGRT, RAB15, TSPAN9, GDPD5, C17orf58, SLC67A1-AS, ANGEL1, HOXA7,
ZNF467, GIPC3, HOXA10, TTYH3, LDB1, RPL5P9, NOP53, WWC3, AC009336.19, RNASE1, ZNF358, CLEC14A, KCTD12, RP11-949J7.8, RAPGEF1, EEF1A1P12, DELE1, TGFB1, TSPAN11, RPL36A-HNRNPH2, SLC35E2B, ACE, LPCAT2, ARVCF, GRIK5,
ZNF618, VGLL4, NOS3, JCAD, PACS2, NUDT16, FGD5, SLC25A6, PROCR, ADAMTS18, HHEX, INO80B-WBP1, CTBP2, NHSL2, GPR162, B4GALT5, NPR1, MBD6, TMEM44, CAVIN2, ERF, GNAI2, SF3A2, ZCCHC3, TCN2,
RP11-296A18.5, PPT2, HECTD3, GRAMD1A, CCDC88C, WSCD1, ATAT1, TMC7, HSPB1, NRP2, UBN1, HNRNPA1P12, TSPAN5, CEP68, C1orf226, SLC5A10, THSD1, RAMP2, LATS2, MBOAT7, CCNJL, EEF1A1P9, MIMS3P, EEF1A1P38, TAF1C,
RPL5P27, NFATC1, NXN, RGL2, EIF4BP2, ZNF362, SLC25A29, USP51, RP11-219G10.1, CTTNBP2NL, EIF3F, EEF1A1P13, FAM43A, PURG, EEF1A1P29, GGA3, FTH1P7, HLA-K, HOXA5, RPL5P30, SLC45A3, JPH4, C20orf96, EML3, EEF1A1P33,
NHSL3, ESAM, EEF1A1P19, DACH1, RPS4XP22, RPL5P18, HOXA4, TRIM5, TKT, AC255361.1, EIF3L, CAPN11, POLRMTP1, GMPR, CYP27A1, KIF26A, ANKHD1-EIF4EBP3, MTCO1P2, WFS1, HOXA10-HOXA9, EEF1A1P22, NBEAL2, WDR6, HNRNPA1P61, WDR45BP1,
AQP5, MKNK2, NUDT14, PIP5K1C, WDTC1, EBF4, CTD-2576F9.1, HNRNPA1P34, PECAM1, WASF1, RP11-771F20.1, ALDH3A1, BEX4, SHE, F11R, EEF1A1P4, RP5-1057J7.1, VWCE, EEF1A1P25, RP11-183G22.1, HNRNPUL1, PTMS, SHROOM2, SIPA1, GIMAP1,
CASKIN2, COL18A1, RPS3, GS1-184P14.2, MLXIP, ACTG1P15, SNX19P3, EIF3CL, SMARCA4, RPL13P12, XRCC1, DEGS2, AP2A2, RPL7P26, ZMIZ2, PABPN1, ASH2L, FRAT1, NHERF2, EIF4A1P10, DTX3, ARRB1, PHF2, PRPSAP1, ANKRD53,
TSC2, HOXA6, HMGN2P15, NRARP, AC090498.1, DCAF12L1, RP4-738P11.3, ORAI2, RP11-342F17.1, HOXA2, SHANK3, BEND7, BLMH, SREBF2, BMP6, RPS2P35, GATA2, EEF1A1P24, TBX1, CALCRL, TPT1P12, BDH2P1, TNFRSF14, GLYR1, PPM1F

Transcription factor: PBX2 (PBX homeobox 2)
